# primase

Organism: Homo sapiens
Source: Harmonizome dataset GeneRIF Biological Term Annotations
Set type: biological term
Association: gene-biological term associations from literature-supported statements describing functions of genes
Measurement: association by literature curation

Genes (7):
POLA1, POLA2, POLRMT, PRIM1, PRIM2, PRIMPOL, STN1
